# PMC7614775-EMS178742-supplement-Proteomics Table 2.pdf-249-SETDB1 SETDB1

Organism: Homo sapiens
Source: Enrichr library Rummagene transcription factors
Set type: gene sets mined from supplementary tables of open-access papers
Resource: https://rummagene.com/

Genes (51):
- DHX58 (DExH-box helicase 58)
- CLMN (calmin)
- CARD19 (caspase recruitment domain family member 19)
- POP1 (POP1 ribonuclease P/MRP subunit)
- ISCA2 (iron-sulfur cluster assembly 2)
- APEX1 (apurinic/apyrimidinic endodeoxyribonuclease 1)
- SDHA (succinate dehydrogenase complex flavoprotein subunit A)
- POLR2B (RNA polymerase II subunit B)
- HAT1 (histone acetyltransferase 1)
- PTPN1 (protein tyrosine phosphatase non-receptor type 1)
- BCL11B (BCL11 transcription factor B)
- ACSL3 (acyl-CoA synthetase long chain family member 3)
- CTSH (cathepsin H)
- GNB4 (G protein subunit beta 4)
- JAK1 (Janus kinase 1)
- KMT5C (lysine methyltransferase 5C)
- PRF1 (perforin 1)
- USP4 (ubiquitin specific peptidase 4)
- FARSB (phenylalanyl-tRNA synthetase subunit beta)
- ZSWIM8 (zinc finger SWIM-type containing 8)
- PSMD9 (proteasome 26S subunit, non-ATPase 9)
- FMNL2 (formin like 2)
- EZH2 (enhancer of zeste 2 polycomb repressive complex 2 subunit)
- SNX30 (sorting nexin family member 30)
- R3HCC1 (R3H domain and coiled-coil containing 1)
- GRK6 (G protein-coupled receptor kinase 6)
- ANO6 (anoctamin 6)
- ITK (IL2 inducible T cell kinase)
- URB2 (URB2 ribosome biogenesis homolog)
- SMCHD1 (structural maintenance of chromosomes flexible hinge domain containing 1)
- FABP5P3 (fatty acid binding protein 5 pseudogene 3)
- UROD (uroporphyrinogen decarboxylase)
- GPKOW (G-patch domain and KOW motifs)
- FHL1 (four and a half LIM domains 1)
- LCK (LCK proto-oncogene, Src family tyrosine kinase)
- PRPF8 (pre-mRNA processing factor 8)
- FABP5 (fatty acid binding protein 5)
- ALK (ALK receptor tyrosine kinase)
- SPATA20 (spermatogenesis associated 20)
- TRAPPC9 (trafficking protein particle complex subunit 9)
- PDCD7 (programmed cell death 7)
- DDX41 (DEAD-box helicase 41)
- PGD (phosphogluconate dehydrogenase)
- KANSL1 (KAT8 regulatory NSL complex subunit 1)
- RABGEF1 (RAB guanine nucleotide exchange factor 1)
- BUB3 (BUB3 mitotic checkpoint protein)
- RPP38 (ribonuclease P/MRP subunit p38)
- CYLD (CYLD lysine 63 deubiquitinase)
- ECH1 (enoyl-CoA hydratase 1)
- HERC4 (HECT and RLD domain containing E3 ubiquitin protein ligase 4)
- PHPT1 (phosphohistidine phosphatase 1)

Study: PMC7614775
